Transcription factor: ZNF224 (zinc finger protein 224)
Species: Homo sapiens
Database: ChEA3, ARCHS4 co-expression library
Content: the 300 genes whose expression follows the factor's most closely across public RNA-seq samples

Co-expressed genes (300):
HSFY4P CLN5 TIGD1 FBXO15 ADAM32 CFAP69 INTU NXNL2 CCDC169 FRK HTN1 CCDC122 RPAP2 NR1D2 KCNV1 ZNF471 FAM228B GADL1 TMEM212 SPATA6L ZSCAN30 AKR1B15 ZNF37BP TRAPPC3L MIPOL1
FCRL5 SRD5A1 CYP46A1 CCDC125 TPH2 ASB3 WDPCP ZNF37A ODF2L IGFL4 SZT2 SHISA9 B4GALNT2 FSIP2 WTIP SPTLC3 HTRA4 FGF13 APOL4 PCDHA4 ASB4 ZNF670-ZNF695 TMEM182 CCDC144A TEX9
ASTN2 EFCAB6 EPPIN SULT1B1 ABCA9 RPL31P9 ATP9B DELEC1 CAPS2 LDHAL6CP HELB ACOT11 ZNF780A KIAA1328 TCAF2 PUS7L DDHD1 DYNAP CYSLTR1 POTEC ALPK1 ZNF519 OLA1P3 ASPA XAF1
ZNF562 POU5F2 GALR1 ANKRD20A19P PARP15 ADAMTSL3 ZDHHC15 MYLK3 KCNE4 GPR137C SLFN12L SLC22A25 ERVW-1 INO80C MCF2L2 KIR3DX1 ZNF280D GLIPR1L2 TMC2 GPR155 CCDC90B SFT2D2 EFHC1 STK33 LHFPL5
EFCAB3 TBC1D32 XRCC2 SHC4 FAM221A BLOC1S6 HTN3 CYB5R5 PKD1L2 ATP10B NEDD4 EYS PHTF1 MYORG CCDC144BP GK5 ANKRD36BP2 TMEM45A SSBP2 PGBD2 ZNF891 TTC7B HDGF ORC4 CFAP54
CYB5R4 NACC1 TCF23 TOGARAM2 RDH16 WHAMMP3 KCNB1 HLA-L PRDM5 SCART1 RAB1B N4BP2L2 IQCF3 REXO1L1P ZNF382 CCDC30 TTC34 GSTO2 SUCLG2P4 SZRD1 TEX35 ANKLE1 PPP5D1P ZNF480 EIF5A
HLA-DQA1 FOXL2NB LCLAT1 ANKRD20A3P PPP1R14B EFCAB12 REV3L GOLGA2P5 FAM47E KLF8 SHPRH KIAA2012 PATE4 MBD5 TRAF7 NFX1 DNAH17 OR11A1 MDM4 CA5B MORC4 CFLAR ALG11 MPV17L ZBTB37
USP33 GRAMD4P3 HNRNPAB PDAP1 RASEF NPAP1 DPY19L2P2 ALG10B ZNF621 PPIP5K2 UNC80 OR7D2 LRRC59 AGO3 YKT6 SLC14A2 F2RL3 SULT1C5P MAGI2 GABPB2 DMAC2L GANAB ABCC9 PTPA ZNF793
AP4S1 ZBTB8B ZNF445 PRPF19 CIBAR1 PLEKHA1 CECR7 DNAJC10 EIF4G1 ARL17A UTS2B VARS1 VPS13B CA5A CLLU1 NELFB U2AF2 UGGT2 GTF2IP7 ANKRD20A8P HNRNPA1P54 AHCY EPB41L4A FAM111B ZNF667
KYNU MTO1 PLEKHA5 TRIM73 ACBD7 TMED9 CFL1 CATSPERB P4HB NPFFR1 NME2 DDX60 TCTN1 REL CAPNS1 PRDM7 HYKK ZNF431 CENPB ZNF774 EIF4H KLRD1 SDF4 RSPRY1 TCF4
PKM NIBAN3 GIPC1 MMS22L ZNF529 ZNF736 CASP10 SEC61A1 MARCHF6 AP1S1 FUNDC2P3 GYG2P1 ANKRD36 SND1 ADAMTS16 FER TCEANC2 NECAB1 YBX1 CFAP92 GSG1 ATXN3 OPRM1 NUGGC CYP3A5
PPIAL4G INSL6 ZNF8 SLC39A1 PYCR1 ZNF233 SANBR APOL6 PSMD3 GLB1L3 MRPL12 IRAK1BP1 BMS1P1 ZNF506 NFE2L1 RAB5C LYRM7 CARM1 RPL7P30 RGPD5 ZNF200 GNB2 HDLBP ARID1B KIF6
